scabies
Homo sapiens, Rat Genome Database disease ontology annotations

A mite infestation that is a contagious ectoparasite skin infection caused by human itch mite Sarcoptes scabiei type hominis, which burrows into the upper layer of the skin but never below the stratum corneum causing severe itching and a rash found on the hands, folds of the wrist, elbow or knee, penis, breast, and shoulder blades.

Identifier: DOID:8295
Synonyms: infestation by Sarcoptes scabiei; infestation by Sarcoptes scabiei var hominis; sarcoptic itch; Sarcoptic Mange
Parent terms: is a mite infestation; is a Parasitic Skin Diseases
Evidence codes: IEP expression pattern

Genes annotated directly (1):
- CAT (catalase): treatment, IEP PMID:17884035
